Msi-Low
Homo sapiens, Harmonizome dataset DisGeNET Gene-Disease Associations

Link: https://www.disgenet.org/browser/0/1/0/C4524257
Set type: disease
Association: gene-disease associations curated from genetic association studies
Measurement: genetic association by data aggregation from genome-wide association and other genetic association studies

Genes (35):
APAF1, APC, BAAT, BAX, BRAF, CASP8AP2, CNOT7, DCTN6, EXOSC4, FASN, IFI27, IFNG, KRAS, MGMT, MLH1, MRC1, MSH2, MSH3, MSH6, MSX2, MT-CO2, MUC2, MUC5AC, POMC, PSMD9,
PTEN, PTGS2, RAB32, TAF1C, TGFBR2, TICAM2, TMED7, TMED7-TICAM2, TP53, ZNRD2
